# epithelial tube formation (GO:0072175)

Organism: Drosophila melanogaster
Source: FlyEnrichr library GO Biological Process GeneRIF
Set type: genes linked to the term through PubMed papers that mention both

Genes (20):
- Cad99C (Cadherin 99C)
- crb (crumbs)
- Diap1 (Death-associated inhibitor of apoptosis 1)
- exp (expansion)
- Fas3 (Fasciclin 3)
- Idgf1 (Imaginal disc growth factor 1)
- Idgf2 (Imaginal disc growth factor 2)
- Idgf4 (Imaginal disc growth factor 4)
- Idgf6 (Imaginal disc growth factor 6)
- mirr (mirror)
- obst-A (obstructor-A)
- Pax (Paxillin)
- Rab9 (Rab9)
- sdt (stardust)
- serp (serpentine)
- shi (shibire)
- stac (staccato)
- tnc (tenectin)
- ttk (tramtrack)
- yki (yorkie)
